MDA-MB-361
Homo sapiens, Harmonizome dataset COSMIC Cell Line Gene Mutation Profiles

Set type: cell line
Association: gene-cell line associations by mutation of gene in cell line
Measurement: gene mutation by data aggregation

Genes (1375):
A2ML1, ABCA1, ABCA10, ABCA12, ABCA13, ABCA3, ABCA4, ABCA5, ABCA9, ABCB1, ABCB11, ABCC1, ABCC12, ABHD1, ABHD2, ABHD3, ABLIM1, ABRAXAS2, ACACB, ACE, ACO1, ACSL6, ACSM4, ACSM5, ACSS3,
ACVR1C, ADAM28, ADAMTS19, ADAMTS6, ADAMTSL3, ADARB2, ADCY2, ADD2, ADD3, ADGRB2, ADGRE4P, ADGRG1, ADGRG2, ADGRV1, ADRM1, AFG3L2, AGAP2, AHI1, AHNAK, AHNAK2, AIRE, AK7, AKAP10, AKAP6, AKR1B15,
AKT1, ALB, ALDH16A1, ALG3, ALKBH3, ALPK3, AMIGO2, AMOTL1, AMY2B, ANAPC4, ANGPTL3, ANKLE2, ANKRD12, ANKRD18A, ANKRD27, ANKRD30BL, ANKRD36, ANKRD36C, ANO1, ANO2, ANO3, ANO9, ANTXR1, AP1B1, AP2M1,
APOLD1, APP, ARFGEF1, ARG1, ARHGAP17, ARHGAP22, ARHGAP31, ARHGAP32, ARHGAP39, ARHGEF18, ARID1A, ARID4B, ARL6, ARMC7, ARNT, ASB10, ASB9, ASH2L, ASIC2, ASPM, ASTE1, ASTN2, ATAD2B, ATF1, ATG2B,
ATN1, ATP10B, ATP13A4, ATP13A5, ATP2C2, ATP8B3, ATRIP, ATRX, AUTS2, B3GNT5, BAALC, BAG1, BAG6, BANK1, BAP1, BCAP31, BCAS1, BCKDK, BCO1, BCR, BICD1, BIN3, BIRC6, BLTP1, BMAL2,
BMPR2, BOD1L1, BPTF, BRCA2, BRIP1, BRWD1, BTBD2, BTBD8, BUB3, C2CD2, C5AR2, C8A, CA4, CACNA1A, CACNA1B, CACNA1E, CACNA1I, CADPS2, CAMK1G, CAMKK1, CAMTA2, CAPN12, CAPN14, CARF, CARMIL1,
CARMIL3, CASP7, CASP8AP2, CAT, CATSPER1, CBR3, CBX2, CCAR1, CCAR2, CCDC140, CCDC142, CCDC163, CCDC38, CCDC39, CCDC77, CCDC89, CCDC97, CCL4, CCNB1IP1, CCNB3, CCNF, CCNT1, CD177, CD19, CD1C,
CD300A, CD300LB, CD69, CD8B, CDCP2, CDH18, CDH20, CDHR5, CDK3, CDKL4, CDKN1B, CELF5, CENPE, CENPF, CEP135, CEP162, CEP290, CEP350, CEP72, CEP78, CEP95, CERS5, CFAP91, CFH, CGN,
CHAF1B, CHCHD3, CHD2, CHD8, CHPT1, CLCN2, CLEC4F, CLINT1, CLIP1, CLIP3, CLSPN, CLSTN3, CLVS1, CMKLR1, CMTM1, CNGA4, CNIH1, CNR1, CNTN2, CNTN5, CNTNAP2, CNTNAP5, CNTRL, COG4, COL11A1,
COL12A1, COL19A1, COL1A1, COL22A1, COL24A1, COL3A1, COL5A1, COL5A3, COL6A2, COL6A6, COL8A1, COMMD7, COPS5, CORO7, COX7C, CP, CPAP, CPNE1, CPSF1, CPTP, CR1, CRIP1, CROT, CRYBG3, CSGALNACT2,
CSMD1, CSMD3, CSPG4, CSRP1, CTCFL, CTSE, CTTNBP2, CUBN, CUTA, CWC22, CXXC4, CYB5R4, CYP11B1, CYP17A1, CYP3A43, DAAM1, DAB1, DAGLB, DAXX, DBT, DCAF12, DCAF4, DCDC1, DCLK2, DCLRE1A,
DCSTAMP, DCTN2, DCXR, DDO, DDX12P, DDX55, DDX60, DENND2A, DENND4A, DGKA, DGKI, DHCR24, DHX38, DIAPH2, DIDO1, DIP2C, DISP2, DLAT, DLG2, DLGAP1, DMBT1, DMD, DNAAF1, DNAH1, DNAH10,
DNAH11, DNAH17, DNAH2, DNAH7, DNAH8, DNAJB7, DNAJC10, DNAJC22, DNASE1L2, DNTTIP1, DOCK4, DOCK9, DOK4, DOT1L, DPH1, DPP4, DPP7, DPT, DSEL, DSG4, DST, DUOX2, DYNLT5, DYSF, DZIP1L,
DZIP3, E2F7, ECI1, ECM2, EDAR, EDC4, EDNRA, EFCAB5, EFCC1, EFTUD2, EGFR, EHD1, EIF2AK4, EIF3D, EIF3G, EIF4G1, ELAC2, ELMO3, ELOA3DP, ELOVL4, ELOVL5, EME2, EMP3, ENTPD8, ENTR1,
EPB41L1, EPG5, EPHA10, EPPK1, ERCC5, ERI2, ESPL1, ESRRB, ESYT3, ETHE1, ETV4, ETV5, ETV6, EVC2, EVPL, EXOC1, EXOC3, EYS, F12, F13A1, FAABTP, FABP6, FAM13B, FAM184A, FAM184B,
FAM204A, FAM221B, FAM234A, FAM234B, FAM81B, FAM90A1, FANCM, FAP, FAT4, FBF1, FBLN7, FBN2, FBN3, FBXL14, FBXL19, FBXO3, FBXO4, FCGBP, FCHO1, FCRL4, FES, FETUB, FGF10, FGF19, FHIP1A,
FHL5, FHOD3, FIZ1, FKBP15, FLG, FLG2, FLNC, FMNL2, FMR1, FNBP1, FNDC1, FOXB2, FOXE1, FOXL1, FRAS1, FREM3, FRMD8, FRYL, FYB1, FZD1, FZD10, FZD6, FZD7, GAB3, GABRA6,
GABRG1, GAPDH, GARIN1B, GATA2, GBF1, GCLC, GCLM, GCNT7, GDF10, GDF3, GDPD1, GDPD3, GFPT2, GGCX, GHR, GIT1, GJA8, GJC3, GLB1L2, GLB1L3, GLIPR1L1, GLOD5, GMEB1, GNA13, GNAO1,
GNL1, GNS, GOLGB1, GP5, GPAT4, GPATCH2L, GPATCH3, GPC6, GPHN, GPHRA, GPNMB, GPR132, GPR26, GPR3, GPRIN2, GPRIN3, GPT, GPX5, GRAMD4, GRID2, GRIK2, GRIN2A, GRIN3A, GRM1, GRM4,
GRM7, GSAP, GSE1, GSTA4, GTF2IRD1, GTPBP3, GTSE1, GUCY1B1, GUF1, H2BC17, H2BC9, HACL2, HCN2, HDAC7, HEATR5B, HELZ, HERC1, HERC5, HERC6, HEXD, HFM1, HIVEP1, HLA-A, HLA-DPA1, HLA-DQB1,
HLA-G, HM13, HMGCR, HNRNPR, HRCT1, HS2ST1, HSD11B1, HSD17B2, HSPA5, HUWE1, HYDIN, IBTK, ICAM2, ICAM5, IER5, IFI16, IFI44, IFT140, IFT70B, IFT88, IGFALS, IGFN1, IGSF10, IGSF6, IKZF3,
IKZF5, IL16, IL17RE, IL17REL, IL23R, ILDR2, IMMT, IMPG1, INCENP, INO80D, INPP5E, INPPL1, INTS2, INTS5, IQSEC3, IQUB, IRAG1, IREB2, IRS1, IRX1, ITGA2, ITGA3, ITGA6, ITIH6, ITPKA,
ITPR2, JAKMIP2, JMJD6, JPH1, KANK2, KANK4, KARS1, KAT6A, KBTBD2, KCNJ8, KCNK6, KCNN3, KCNQ3, KCNS2, KCNT1, KCNU1, KDM2B, KDM3B, KDM5A, KDM5C, KHDRBS2, KIAA1755, KIF19, KIF1C, KIF20B,
KIF22, KIF3B, KIF6, KIFC1, KIR2DL4, KLHL25, KLHL29, KLHL40, KLK6, KNTC1, KPNA2, KRABD5, KRT19, KRT2, KRT5, KRT6B, KRT7, KTN1, L1CAM, L3MBTL1, LAD1, LAGE3, LAMA1, LAMA2, LAMA3,
LAMA5, LAMB3, LANCL1, LCMT1, LCP2, LCT, LDHD, LGALS8, LIG1, LILRA2, LILRA5, LILRB1, LILRB2, LILRB3, LILRB5, LIMK2, LIPC, LMBR1L, LMTK1, LNX2, LPA, LRGUK, LRIG3, LRP11, LRP12,
LRP5L, LRRC2, LRRC37A3, LRRC43, LRRC4C, LRRC8A, LRRK2, LRRTM1, LTA, LTB4R2, LTBP2, LUZP1, LY6G6D, LY75, LYPD2, LZTR1, MACF1, MAGEB3, MAMSTR, MAN2B2, MAP1B, MAP2K2, MAP2K3, MAP2K6, MAP3K13,
MAP3K15, MAP3K3, MAP7, MAPKAPK5, MARCHF10, MARCHF2, MAST4, MATN4, MATR3, MBD1, MC1R, MCF2L, MCM3AP, MCM5, MDN1, ME1, MED13L, MEFV, MEGF10, MERTK, MFN1, MGAM, MICAL1, MICAL2, MIEF1,
MINPP1, MKI67, MLLT10, MMP26, MMS19, MMUT, MOCS3, MON2, MOXD1, MPP2, MPP4, MRC2, MRGPRX1, MRGPRX2, MROH2B, MRPL4, MRPS34, MRTFA, MSRA, MST1, MT1E, MTF1, MTIF2, MTMR4, MUC12,
MUC16, MUC17, MUC4, MUCL3, MVB12B, MYCBPAP, MYH1, MYH13, MYH2, MYH6, MYH9, MYLK, MYLK3, MYO18B, MYO1F, MYO1G, MYO7B, MYO9A, MYOF, MYT1L, N4BP2, NAXD, NCAPD2, NCAPD3, NCKAP1L,
NCKAP5, NCR1, NDC1, NDUFV1, NEDD4, NEIL3, NEK11, NEK8, NELL2, NES, NFE2L3, NFIX, NFX1, NHSL1, NIPAL2, NLGN4X, NLRC5, NLRP5, NLRP7, NLRP9, NLRX1, NME1, NOL6, NOP16, NOP58,
NOTCH1, NPAS4, NR0B1, NRM, NRP2, NSMAF, NSMF, NTN4, NTSR1, NUAK1, NUP133, NUP188, NUP210, NWD2, OAS3, OBSCN, ODF2L, OR10AD1, OR10H5, OR13C8, OR2B2, OR2S2, OR2T12, OR2T33, OR4A16,
OR4K14, OR4N4, OR51Q1, OR5AK2, OR5AN1, OR5H14, OR5I1, OR5M9, OR9G1, ORC3, OSBPL1A, OSBPL2, OSCP1, OTOF, OTOGL, OTULINL, OTX2, OVCH2, P2RX5, P3H2, PAAF1, PAGE3, PAN2, PARP12, PARP15,
PARP9, PAX1, PAX4, PAX9, PBX2, PBX3, PCBD1, PCDH1, PCDH15, PCDH19, PCDHA12, PCDHA6, PCDHB7, PCDHGC5, PCLO, PCNX1, PCYOX1, PDE10A, PDE4DIP, PDE8A, PDGFA, PDP2, PDZD2, PDZD4, PDZD7,
PDZD8, PEAK1, PEG3, PEX5L, PFAS, PFKP, PGC, PGGT1B, PGM2L1, PHF20L1, PHKG1, PHLDB1, PHOX2A, PIEZO1, PIK3C2G, PIK3CA, PIK3CG, PILRB, PITRM1, PKD1L2, PKD1L3, PKHD1, PKIA, PLAAT1, PLCB2,
PLCE1, PLEKHG1, PLK1, PLPP7, PLPPR5, PLXDC2, PLXNA2, PLXNB2, PNPLA7, POC1B, PODN, POGK, POGLUT3, POLA1, POLB, POLD2, POLR2D, POLR3E, POLR3K, POM121, POTEF, POU3F1, POU3F4, PPARG, PPEF2,
PPFIA1, PPFIA2, PPFIA3, PPFIA4, PPFIBP1, PPL, PPM1D, PPM1G, PPM1H, PPP1R3A, PPP6R1, PRB3, PRDM15, PREX2, PRG3, PRKAA1, PRKAG2, PRKCSH, PRKDC, PRLHR, PROM2, PRP4K, PRPF3, PRPF40A, PRPF40B,
PRPSAP1, PRR14L, PRRC2A, PRRC2C, PRSS21, PRSS55, PSKH2, PSMC4, PSMD11, PSMD14, PTCH1, PTDSS1, PTGS1, PTK2, PTK6, PTPN22, PTPN4, PTPRA, PTPRB, PTPRE, PTPRK, PTPRN2, PTPRR, PTPRS, PWP1,
PXDNL, QPCT, QSER1, RAB11FIP4, RAB37, RAD21, RAD51B, RADIL, RAG2, RAPGEF4, RASA2, RASGRF1, RASIP1, RBCK1, RBFOX2, RBM12B, RBM23, RBM43, RBMS2, RBP3, RC3H1, RCC1, REG4, RELN, RETREG2,
RFPL2, RFX3, RFX6, RGS14, RGS3, RHBDF2, RHOT2, RIC8A, RIMS2, RIOK1, RNF166, RNF168, RNF186, RNF31, RNF40, RNF44, RNFT1, ROCK1, RORB, ROS1, RP1, RPL4, RPS11, RPS19, RPS6KA2,
RRN3, RSPH14, RSPH4A, RSPO3, RSPRY1, RTEL1, RTN4IP1, RUFY2, RWDD1, RYR2, RYR3, S100A16, SAAL1, SACK1D, SACS, SAFB2, SALL3, SAMD13, SAMD9, SANBR, SAP30BP, SARDH, SATL1, SBNO1, SCAF1,
SCAI, SCAPER, SCGB1A1, SCIN, SCN10A, SCN2A, SCN7A, SCN9A, SCNN1B, SCO1, SCO2, SCRIB, SCTR, SCYL3, SDC4, SDCBP, SDHA, SDK1, SDR42E1, SEC24B, SEC31B, SEC62, SECISBP2L, SEL1L, SEL1L3,
SELENBP1, SELP, SEMA4B, SEMA5A, SEMG2, SENP7, SERP1, SERPINA6, SERPINB3, SERPINB7, SERTAD1, SETDB1, SETX, SF3A1, SF3A2, SF3B1, SF3B2, SFR1, SGK1, SGO2, SH2B3, SH2D5, SH3KBP1, SHANK3, SHKBP1,
SI, SIK3, SIL1, SIM1, SIPA1L1, SKAP2, SLC12A6, SLC13A4, SLC15A2, SLC16A12, SLC1A6, SLC22A13, SLC22A3, SLC22A4, SLC25A46, SLC28A3, SLC2A3, SLC35F1, SLC36A1, SLC45A4, SLC4A11, SLC4A3, SLC51B, SLC5A10, SLC5A8,
SLC6A15, SLC6A18, SLC6A2, SLC6A3, SLC6A9, SLC7A11, SLC7A7, SLC7A8, SLCO5A1, SLF2, SLIT1, SLITRK2, SMAD2, SMARCAD1, SMARCAL1, SMARCD2, SMG1, SMO, SNAI2, SNAPC1, SNCG, SND1, SNTG1, SNX17, SNX25,
SNX32, SNX9, SORBS2, SOX21, SOX6, SP100, SP2, SPACA7, SPAG16, SPAM1, SPATS1, SPEN, SPG21, SPIDR, SPINK5, SPOCD1, SPOCK3, SPP1, SPRED2, SPTBN1, SPTBN2, SQLE, SRC, SREBF2, SRF,
SRGAP1, SRGN, SRRM2, SRSF6, ST6GAL2, STAB2, STAC2, STAG1, STAT4, STIMATE, STK24, STOX1, STRA13, SUFU, SUN2, SUPT6H, SUPT7L, SVEP1, SWT1, SYCE1, SYCE1L, SYNJ2, SYNM, SYT10, SYT4,
SYTL2, SZT2, TAB2, TAF15, TAF5L, TAF7, TANC2, TAOK3, TAP2, TARS1, TARS3, TAS2R19, TBC1D1, TBC1D10B, TBC1D30, TBC1D31, TBC1D4, TBC1D7, TBCCD1, TBK1, TBL3, TBX19, TCAP, TCEA3, TCF12,
TCF20, TCF3, TCF7L2, TCP1, TCTN2, TDRD1, TELO2, TENT5A, TEX14, TFCP2L1, TGFBRAP1, THBS2, TIGD4, TIMELESS, TJP3, TLK2, TLX1, TM9SF2, TMEM131L, TMEM132A, TMEM132B, TMEM132E, TMEM14A, TMEM174, TMEM89,
TMEM91, TMPO, TMPRSS11B, TMPRSS13, TMTC1, TNC, TNFSF11, TNIK, TNKS, TNN, TNNT1, TNNT3, TNRC6C, TOM1, TOMM20L, TOMM22, TOP2B, TOR1AIP2, TP53, TP53BP1, TP73, TPH2, TPK1, TPSAB1, TPX2,
TRAF5, TRIM10, TRIM32, TRIM41, TRIM64B, TRIM64C, TRIM66, TRIP11, TRIQK, TRMT1L, TRPC4, TRPM3, TSGA13, TSHR, TSLIG3A, TSPAN2, TSPAN31, TTC21B, TTC31, TTN, TUBB, TUBD1, TUBG2, TULP4, TXNRD3,
UBA1, UBALD1, UBE2O, UBFD1, UCMA, UGP2, UGT2B11, UGT2B7, UHRF1, UNC13B, UNC45A, URB1, USH2A, USHBP1, USP10, USP20, USP33, USP34, USP38, USP4, USP5, UTP4, VAMP2, VARS1, VASN,
VAV2, VCPIP1, VCX2, VEZF1, VHLL, VN2R1P, VNN2, VPS13B, VPS26B, VPS53, VPS8, VSIG2, VWA2, VWA3A, VWA3B, WDFY4, WDR17, WDR27, WDR3, WDSUB1, WFIKKN2, WHRN, WNT10B, WNT7A, WWC1,
XAB2, XIRP2, XKR3, XPNPEP1, XPNPEP3, YARS2, YLPM1, YY1AP1, ZBBX, ZBTB2, ZBTB3, ZBTB44, ZBTB6, ZCCHC14, ZCCHC2, ZDBF2, ZDHHC16, ZEB1, ZER1, ZFAT, ZFC3H1, ZFP1, ZFP41, ZFP62, ZFPM2,
ZFR, ZFYVE16, ZIC3, ZIM2, ZMYM6, ZNF148, ZNF180, ZNF189, ZNF20, ZNF215, ZNF222, ZNF23, ZNF236, ZNF250, ZNF264, ZNF292, ZNF300, ZNF343, ZNF345, ZNF350, ZNF354A, ZNF43, ZNF430, ZNF45, ZNF473,
ZNF483, ZNF506, ZNF511, ZNF519, ZNF528, ZNF540, ZNF619, ZNF630, ZNF69, ZNF705G, ZNF713, ZNF716, ZNF717, ZNF729, ZNF76, ZNF775, ZNF799, ZNF814, ZNF821, ZNF839, ZNF860, ZNF875, ZPBP, ZSWIM5, ZWINT
